Disease: benign familial infantile seizures 5
Species: Rattus norvegicus
Database: Alliance of Genome Resources disease annotations
Description: A benign familial infantile epilepsy that is characterized by afebrile partial complex or generalized tonic-clonic seizures occurring between 3 and 12 months of age with a good response to medication and no neurologic sequelae and that has material basis in mutation in the SCN8A gene on chromosome 12q13.
Identifier: DOID:0081118
Synonyms: benign familial infantile convulsions 5; BFIC5; BFIS5
Parent terms: is a autosomal dominant disease; is a benign familial infantile epilepsy
Evidence codes: IEA electronic annotation

Associated genes (1):
- Scn8a (sodium voltage-gated channel alpha subunit 8): implicated via orthology, IEA based on SCN8A (Hsa)
